Organism: Homo sapiens
Source: ChEA3 tissue library, all tissues
Content: genes co-expressed with the factor in samples of this tissue

Co-expressed genes (300):
CHCHD10 SLC4A1APP1 HMX1 CTDNEP1 KLF16 ZNF865 SCAF1 TMEM250 ATP6V0C RNF208 RP11-39E3.5 AKT1S1 FBRSL1 ZNF358 GSK3A PLEKHM2 CDC34 SRM DGKZ GIT1 PRKACA RNF187 AP3D1 SF3A2 KCTD17
NELFB HCN2 USF2 FBXL19 CENPB TAOK2 REXO1 PPFIA3 ITPK1 ZNF598 TBC1D10B ZNF787 MAP3K10 UBE2M SENP3 IRF2BP1 CLPTM1 PRPF19 ITPKA MAP2K2 SPRYD3 RPL27 AGAP3 CCDC106 GNB2
PIP5K1C MLLT1 ZNF777 GRINA TBX1 DDX54 ATXN7L3 INO80E PPDPF LRP3 ERF IRAK1 U2AF2 PRR12 PPP6R1 BTBD2 CAMTA2 ATP13A2 CALM3 TFE3 STRN4 MED25 PDXP RAB5C SBF1
KLC2 GIPC1 FBRS SLC27A4 OGFR ZMYND19 KHSRP MAZ MRPS12 TLE5 CHERP CDK16 CSNK1G2 SLC25A23 RAB35 UBALD2 SETD1A CCDC71 CEP170B ULK1 IMPDH1 PTGES2 PPP1R9B PPP1R12C ASPNAT
BAX DVL1 CAPNS1 TOLLIP WBP2 WDTC1 ZNF784 MAP7D1 CAPN15 PPP2R5B CASD1 ZNF205 NACC1 CNOT3 KIAA2013 SSBP4 RETREG2 LMTK3 ATXN2L PNMA6A ANAPC2 MAP2K7 CLUH PRKAR1B RPS6KA4
ZNF580 GTPBP6 CCNQ TBKBP1 FBXL16 H2AX ZBTB7A B4GALT2 PTPA NCLN CA11 SLC2A4RG TCEA2 ADAM11 RPUSD1 REPIN1 CIC TMEM259 STUB1 RBM42 IGSF8 PTPN23 PPP1R14B DNAJB2 MXD4
SNCB CPLX1 WIZ CPTP ADRA2C TRIP6 ABHD8 NRGN PNMA8B CIZ1 MGAT5B NCDN STMN3 ZNF703 ZNF768 CARM1 CHMP4B UPF1 CCDC85B SSNA1 SLC12A5 HSF1 PIK3R2 DCXR SDF4
SRF NALF2 ISOC2 ZNF592 KCNH3 DCAF15 CSK GFER CRTC1 EVI5L EMD TMEM184B TPRG1L AGAP2 RFNG ATG9A SNRNP70 RAVER1 MINK1 ABHD17A DBNDD1 IQSEC2 RNF126 RAB1B MBD3
CTXN1 HNRNPUL1 GYS1 ZDHHC8 CD81 BAG6 SNX12 SELENOO RING1 TICAM1 NPEPL1 SCN1B ZER1 HSPBP1 CBX7 CDC25B BTBD6 BRI3 NCS1 RPL28 MARK4 APH1A FNDC10 CEND1 SNPH
LYNX1 PRR14 DYNLL2 DNAJC5 NAA10 PALM PANX2 SPINDOC UBTD1 ARL8A AURKAIP1 CAMKK2 KCNC3 PDAP1 UBE2S CLTB COMTD1 TRAPPC14 BTBD8 SAMD1 PACSIN1 UBALD1 ZMIZ2 ELK1 MTA1
VPS37C CLASRP MZT2B CCK PHYHIP RP11-736N17.11 SLC22A14 SYN1 SIRPA PSD ABR TMEM151A TSC22D4 EEF1A2 UBXN6 DAPK3 LMF2 ATAD3A MGRN1 CRTC2 DHX34 GRK6 ENTREP3 ATN1 GAA
SMG5 MTSS2 BRSK1 XAB2 FBXL6 PRKCSH EDF1 KCNJ4 CCHCR1 FLOT1 DLG4 SCAMP5 MRPS34 INTS15 SLC33A2 HCFC1 HNRNPUL2 GRIN1 LONP1 ARHGEF33 FAM163B SH3GLB2 RPS9 NCOR2 TRAF7

Transcription factor: MYPOP (Myb related transcription factor, partner of profilin)
